Organism: Caenorhabditis elegans
Source: Gene Ontology annotations
Aspect: biological process
Evidence codes: IMP mutant phenotype

Genes annotated directly (1):
- dyf-7 (Protein dyf-7): involved in, IMP PMID:32665354

Further genes annotated to more specific terms (21):
- alfa-1 (ALS/FTD Associated gene homolog)
- C49H3.3 (UPF0642 protein YBL028C)
- ced-10 (Ras-related protein ced-10)
- dgn-1 (Dystroglycan 1)
- dlk-1 (Mitogen-activated protein kinase kinase kinase dlk-1)
- dmd-3 (Doublesex- and mab-3-related transcription factor dmd-3)
- enu-3.1 (ENhancer of Uncoordination)
- enu-3.2 (ENhancer of Uncoordination)
- enu-3.3 (ENhancer of Uncoordination)
- enu-3.5 (ENhancer of Uncoordination)
- enu-3.6 (ENhancer of Uncoordination)
- kal-1 (WAP-type 'four-disulfide core)
- klc-2 (Kinesin light chain)
- lrk-1 (Leucine-rich repeat serine/threonine-protein kinase 1)
- mig-2 (Ras-related C3 botulinum toxin substrate 1;Signal recognition particle protein)
- pink-1 (Serine/threonine-protein kinase pink-1, mitochondrial)
- rac-2 (Ras-related protein rac-2)
- T07F12.4 (Protein kinase domain-containing protein)
- unc-130 (Forkhead box protein unc-130)
- unc-51 (Serine/threonine-protein kinase unc-51)
- Y105C5A.24 (Protein kinase domain-containing protein)

GO term: neuron projection extension
Long distance growth of a single neuron projection involved in cellular development. A neuron projection is a prolongation or process extending from a nerve cell, e.g. an axon or dendrite.
Identifier: GO:1990138
Synonyms: neuron process extension; neuron protrusion extension; neuronal cell projection extension
Parent terms: is a developmental cell growth; is a developmental growth involved in morphogenesis; part of neuron projection morphogenesis
Child terms with annotated genes: axon extension (20); dendrite extension (1)
